targets
Homo sapiens, Harmonizome dataset GeneRIF Biological Term Annotations

Set type: biological term
Association: gene-biological term associations from literature-supported statements describing functions of genes
Measurement: association by literature curation

Genes (1414):
PAX5, EML4, YY1AP1, ZFHX3, SLC16A4, RUNX1T1, CRLF2, STIM1, SRD5A1, NEGR1, DUSP1, SMAD1, EIF4EBP1, MIB2, DLX6, ING1, PRKN, DPT, MIR299, AGO2, TGFB3, ACTL6A, IGF1R, F7, IKBKB,
CCNB1, VKORC1, PPP2R2B, BSG, ABCB5, NGFR, CD1D, PANX1, GLUL, PARD6B, MMP19, TARDBP, MIR103A2, CUL4A, VHL, MMP3, CDK5, UBE2D2, EP300, IQSEC1, TRIM68, TJP1, OLFM4, TEK, MIR199A2,
A1CF, CA9, SLC8A1, TEX101, ARRB1, AGT, CCKBR, PNPT1, RUBCN, CDC73, MMP14, S100A4, HOXA10, ETS2, MSX1, PARP1, ITGA5, NCR2, CKS1B, PTK2, BBC3, MIR216A, ELAVL4, KLF5, PLCB1,
VIPR2, SDC1, KCNMA1, ARHGAP8, RWDD3, UBE2L3, CDK1, NHERF1, IP6K2, MIR214, PIK3CA, STC2, BAG1, VEZT, REN, THBS1, NKX2-1, TSC1, NR1H3, PAQR8, BCL6, CDC42, KISS1R, RPS2, HOTAIR,
TNFSF13, GSK3A, GSK3B, ATP5F1B, ASAP1, PARK7, EPOR, SH2D1B, VSNL1, ALDH1A1, MIR655, HDAC6, MIR885, CUZD1, YY1, HK3, MIRLET7A1, SMAD4, NR4A3, HASPIN, AMFR, MAGEA2, MIR10A, TUBB4B, MSH2,
GZMH, UTS2B, FOXO3, CTSL, MAX, IFNB1, PI4KB, ABL1, ATG13, TRPV5, DSG3, ZBTB7A, GNL3L, MIR155HG, HSD17B2, PRL, LOC643387, HOXA9, SUPT6H, STAT1, HTR1A, MIR503, XIAP, GOPC, RALB,
DMBT1, BCOR, VEGFC, CSPG4, EGFL7, ALK, TNFSF10, RNF8, WEE1, HTR2C, CDH3, TUT4, CDK6, PRDM9, SGK1, PROKR1, GJB2, SP1, CXCR4, BMI1, POLR2A, DEK, MIR200B, FANCM, TCF3,
ADORA2A, F11R, USF1, KLK3, DMRT1, PLAU, CD244, RNF168, GORASP1, YWHAG, ZBTB16, BRAF, ZNF263, MIR452, MIR542, JAK2, CDC20, UCHL1, SMAD5, KCNH2, CNOT8, SPARC, KIF14, RETN, PSCA,
PRKACA, PTGER1, MIR29A, BCL2L1, SYVN1, GNAQ, SOX17, TXN, CNOT6, MEF2C, WASF2, FBXL2, HTR3A, MIR135A2, MIR7-1, PCSK6, MIR29B2, S100A6, FBXO5, MAPK14, MIR26B, LBR, HILPDA, PPP6C, CSF2,
MIR499A, RAD54B, ATM, CCNE1, KLF4, HEY1, CUL4B, TBX2, MIR16-1, DBN1, MIR30A, DTL, MIR205, VPS53, MIR558, CDC45, GEMIN5, SELPLG, CAMK2A, GATA6, SLC9A2, MIR143, LCK, TRIM28, GAB2,
MIR195, NOXO1, EGLN3, NEU3, KCNJ11, BPI, ATF2, TLR4, KIR3DS1, APOBEC3A, PCK1, PRKCA, SALL4, MIR223, TP73, CCL4, SEMA3F, KLRC1, EIF2AK3, HNRNPK, CYP19A1, MIR99B, HAVCR1, MSL2, PRKCH,
IKBKG, MIR346, SLC8A3, MIR148B, INPP5D, RBPJ, KLHL24, MMP9, WWOX, CTTN, ITGB1, PCGF2, ANXA2, PTPN1, NT5E, MUC4, LEP, RBL2, IRF8, MIR99A, MIR193B, XIST, RHOU, MMP1, CHEK1,
PMAIP1, SKP1, CREBBP, USP44, MAGEA9, NMI, EDEM1, USP2, PAX3, MIR198, DDIT4, DMRT3, SAA1, CLEC9A, PPP2R2A, MIR372, GSTCD, FANCD2, CTSK, TNF, EIF4B, CARD10, MN1, STAT6, FGF2,
MIR199B, NDST1, TNFRSF11A, HCST, IL5, NHLRC1, CELF1, PHGDH, CDKN1A, TRPV1, RFXANK, MIR140, NAMPT, NFE2L2, PKN2, BLOC1S1, PRMT1, YWHAB, HTT, ITGA2, IDH1, FBXW5, F10, HNRNPA2B1, MIR17,
SOCS3, PAEP, TYMS, EGR1, IL15, NPAT, RBFOX2, MIR618, AEBP1, SLC22A13, CEBPD, MIR199A1, HLA-A, PDX1, POLI, USP9X, IL11, S1PR1, RAD51, CDC25A, BUB3, RPA1, WIF1, SOX11, CROCC,
HOMER1, KDR, TOMM22, DBF4, UBE2I, SMG6, FBXW7, SLC4A1, HOOK3, PRKD3, IRF5, NQO1, FLT1, HTRA1, CRP, MIR125B1, SMAD2, PECAM1, NEU1, CRTC2, CGB3, S100A12, SPDEF, PON1, PGF,
GRM3, L1CAM, MCM5, HLA-C, PRKCI, GP6, PDCD6IP, SETD7, HSP90AA1, TNRC6B, VCAM1, CLEC12A, MIR124-1, MORF4L1, MEF2A, PTHLH, RALA, IMPDH2, PTPA, MIR186, FOXP3, FOXL2, P2RY2, KLK6, MIR150,
CASP7, MAPK3, PRKCQ, WWTR1, TAF15, MIR155, PIK3CG, NFATC1, GALNT1, PLAAT4, NME1, SSX2IP, CUX1, PRDX2, DOT1L, CCR2, PKN1, PPP3R1, LATS1, FGFR4, KLRK1, LACRT, SPP1, RIPK1, CHEK2,
TNFRSF14, RBM20, AKT3, RB1, DCAF8, LILRB1, DDR1, ETFB, MIR21, MBNL1, SCFV, SMAD3, NEU4, CD44, MYB, PLCG1, HOXA7, TIMP3, NR3C2, TMPRSS2, SFRP1, MCL1, NCOR2, BCL9L, MFN1,
GCM1, GSTM1, PTGER3, NFKBIA, ARID3B, RET, MIR129-1, CD33, MELTF, MIR605, HP, NCOA1, ULBP3, ING4, AURKA, SRXN1, HOXA4, SLC2A3, SNAI2, MIR127, EIF2AK2, H2AX, EPCAM, HRAS, TG,
NEWENTRY, BAG3, E2F1, MIR31, MAPT, RBFOX1, ATXN2, FUS, DKK1, MMP2, ENTPD1, VRK3, ANGPT2, RFXAP, DNMT3A, TACC3, MACF1, MAP3K11, RELA, SH2D1A, TSC2, RCHY1, H3-4, FCER2, FGF20,
FOXM1, PRDX4, EDN1, YES1, KIR2DS1, MIR152, NR5A2, CCR5, DLL1, STAT3, PHLPP2, GIPR, TAOK1, MAT1A, TRIM33, RNF20, SPATA19, RPS6KA1, ARID4A, LTF, IL1RAP, TRPV2, MIR139, CASP8AP2, SFMBT1,
PROM1, SYK, SLC22A17, FBXO32, APLNR, PSMD10, RDX, MIR449B, PKM, SNAI1, RARA, CEACAM6, EIF3H, SREBF1, ONECUT1, C1R, LMNA, IL7, RXRA, YAP1, ADGRG6, CASP12, S100A11, PPP1R18, HBP1,
GAP43, USP19, LY96, ADIPOQ, PTPRA, COPS5, MIR9-1, ERVW-1, KPNA2, ID2, ERBB4, MIR191, HSPA5, LBP, SREBF2, TP63, EPM2A, CHUK, SIM2, CTAG2, TIMP2, UPF3B, FCAR, GHSR, SQSTM1,
SNCA, CDKN1B, TNFAIP3, FKBP5, PRKCD, EZR, ISL1, NFKB1, ATR, MIR33A, MAPRE1, PAK1, ZDHHC7, SMAD7, TYROBP, YWHAZ, MIR22, MIR200C, SREK1, CLTRN, MSLN, MIR137, NEDD4L, FN1, CCND2,
EOMES, NAF1, SOX10, ALPI, MIR494, MAPK8, PRMT5, SPRED1, MIR149, TERT, RGS2, HLCS, MIR133A1, EIF4G1, COPS8, KDM6B, SLC28A3, SSU72, THPO, TP53, NBAS, GATA2, LIMK1, ABCC8, GATA1,
LOX, NF2, RUNX1, ZNF217, MIR335, SGO1, LRP6, ARF6, TAOK2, APOB, PPARG, MAP3K5, TPCN2, ETFBKMT, MDM4, DSG1, GABARAP, ASXL2, PDGFRB, TRAF2, CTSG, NCF1, GNRH1, FOXO4, CREB3L4,
NR2F1, AICDA, IRAK1, MYEOV, PTEN, PDIA3, TCF7L2, SKP2, NFKBIE, MIR135A1, GABARAPL2, PRAME, TBK1, ILK, MTBP, APOBEC3G, ULBP2, ACTN2, CLDN3, NCF2, MT2A, BMF, FOXP2, BRCA2, CCDC6,
PSD4, MED1, MIR125B2, IL21, MAPK13, CIITA, NFE2, ANGPTL3, IQCB1, HOXC6, SRPK2, ERBB3, NDRG2, TAL1, VAV1, NGF, TNS1, NPAS3, KHDRBS3, STAM2, RACK1, STAB1, ZEB2, FABP5, TET2,
CBFA2T3, SYNJ1, YBX1, MX1, MIR141, HNRNPD, VTRNA2-1, TET1, CDC16, SOX9, SOD1, SH3GL1, PAX8, SLC28A1, FHOD1, CAMP, SLC29A2, ARHGDIB, AKT1, MIR449A, SERPINB9, NEDD4, RFX5, NUB1, MIR26A1,
ID3, JUN, RAP1A, PAWR, RIGI, SCD, SRC, ULK1, CDK5R1, ACKR3, ABCB1, CDH6, IL6, BCL2A1, RNF40, CX3CL1, GTF2I, S100B, HMGA2, LCP1, ZFPM2, CLU, JAG1, RNF2, LIN28B,
PTGES, REG3A, CGA, IKBKE, HOXA5, MAP2K1, TAP1, DEFB103B, MIR182, CCL2, CCN2, MAGEA3, NR1H4, CDK4, CHRFAM7A, SLC2A1, MEIS1, MAP1LC3A, CCL20, RAF1, IER3, CDH2, MET, MIR34A, PPP2CA,
TSLP, ITGAL, MIR429, THRB, ITGB3, NR1I2, E2F4, MIR302A, KLF2, MBD3, FRMPD1, ELAVL1, NR4A2, MIR215, SCRIB, CXCL2, RORA, UBE3A, CCL18, SMARCA4, MIR337, PLK1, E2F3, H2AC20, SELENOS,
BCL10, KIR3DL1, MYD88, COMT, AGER, EPHA3, CXCL12, TRIM24, TGFBR2, APAF1, TNRC6A, MIR200A, MPL, PODXL, ISCU, CEP290, PTPN11, LRRK2, GNA12, MCOLN1, HRH1, MEGF9, MIR224, FMR1, PITRM1,
IL17A, MIR506, CLDN1, WT1, TRPM8, GRM5, ERBB2, DIABLO, BTBD6, SNCAIP, DTX3, LRRC4C, PTGER2, CCR6, BCAT1, FDFT1, BRCA1, RALBP1, TLR2, ADAM17, PAF1, HINFP, EPHA2, HMMR, TGFB1,
FLT3, HSPB1, NDRG1, PRKCE, CKB, ACVR1, MIR221, BIRC2, EGFR, TXN2, HSF1, LIPE, HIF1AN, APOH, ESR2, SMAD9, MECP2, MIR486-1, TCF4, CD8A, PRNP, KDM5A, MTDH, TACR1, PAX6,
CRH, CTAG1A, PRKDC, CRYAB, EIF4E, HTRA2, CAV1, BCL2L11, ARHGDIA, LIN28A, TGFBI, MIR125A, SPHK1, SHH, XCR1, VEGFA, CCAR2, HOXD4, IL33, CNKSR1, CXCL16, TICAM2, PRKAA1, CCN1, MIR29B1,
PIAS3, ID1, PRDX1, ITGB4, IRS1, PHLPP1, PDPN, RNF4, SLC4A4, PTGER4, ARL6IP5, DHX34, MST1R, NLK, TH, PLS3, PRDM1, SLC2A4RG, BAP1, P2RX7, RANGAP1, DDB1, MSN, ERN1, ZMYM4,
USF2, GJA1, CTAG1B, PLA2G2A, KLF6, CREB1, NOTCH4, EBF1, PSIP1, WNK4, EWSR1, UBD, NCR3, RPS6KB1, POU2F2, HMOX1, CXCL8, GPC1, NR1H2, JARID2, ZDHHC2, ETV4, PKD2, NFAT5, HIPK2,
VRK2, TICAM1, CDK5RAP2, CASP3, KDM3A, MPP7, FLCN, ITGAV, ESRRA, VPS35, MRPS18B, TRIM63, IRF4, NBR1, PTGS2, MIR497, ENPEP, MTF1, HHIP, KIF7, TSN, CR2, ENO1, GPRC5D, MIR495,
TEAD1, HPSE, PTTG1, PRODH, ESR1, DICER1, CDK8, CTSS, HTR4, PLAUR, MIR9-2, ERG, SOX4, NOP53, RPS6KB2, RREB1, PIWIL1, MIR126, TUBB3, KIFC1, PGK1, CNR1, ORAI1, DTX4, MIR222,
IGFBP3, MAP3K2, CCNG1, NR0B2, KDM1A, MIR639, GUCY2F, NOTCH1, AR, NTRK3, MIR320A, FANCA, CCND1, ELK1, ZIC3, MIR541, KCNQ1, HCN1, KAT2B, MIR106B, ENTPD5, MCC, ICAM1, GJB1, SLC7A2,
TRA, ALB, APP, CDK2, LEF1, MIR708, MIR525, IL36A, CEBPA, TIMD4, SLC29A1, STAR, CDCA2, MIR210, MIR33B, FLT4, CSF1, CASP8, SLC67A1, GPRC5A, RACGAP1, APLN, PRDX3, INTS6, KIR3DL2,
DNAJB11, NET1, SSRP1, ZIC1, MIR328, MMP11, FOXO1, CAMLG, FGFR1, MIR637, POLH, AGA, ABCG2, DLX5, FCGR3A, CD207, DROSHA, MIR196B, DDIT3, ROCK1, TOP2A, NEDD9, CSNK2A1, CHRNA7, S100A1,
SRF, TCF12, NR3C1, CTNNB1, SAA3P, HERPUD1, FGFR2, CNR2, IL22, PIK3R1, DISC1, PRDM5, KRAS, BMP4, CBL, SERPINE1, RPS6KA3, MDM2, MIR103A1, BMP2, PRMT6, EZH2, DKK3, MUC1, HOXD10,
GATA3, CCND3, FSTL3, EPHB2, CTSV, ROCK2, HIF1A, FHIT, MECOM, SOCS1, SHBG, THSD4, CDH1, WNT1, COL15A1, MIR20A, RNU1-4, ZFP36, MIR608, NRAS, MIR206, KCNA5, NEDD8, HNRNPU, SOX21,
FBXO22, TUBB, CTSB, TAF3, ANP32A, HGF, ERLIN2, SLC2A4, PPARGC1A, TUBB1, EDAR, CCL5, SRPK1, GFI1, CFHR1, MGRN1, ULK2, MIRLET7B, SETMAR, UPF1, FOXE1, MIR98, CD40, PTPRC, IFNG,
SOD3, PTGS1, IKZF1, QKI, MYBPC3, RB1CC1, GZMM, PRF1, NDEL1, MOK, YLPM1, ISG15, DERL1, MIR326, MIR23B, SEC62, TET3, MIR100, MAGEA4, PPM1F, RHOB, MIR7-2, DNMT1, MIR30C2, NPAS2,
S100A2, SLC26A4, TFDP1, SATB1, CST6, PIK3CB, HMGB1, MIR644A, BAD, OVOL2, FOXC1, DDAH2, VRK1, MTOR, NECTIN4, PHF8, PPT1, RHOA, CYBB, MIR203A, MTA1, MAP3K14, FOSL1, PDCD4, TBPL1,
FOXJ2, MIR519D, ANKRD30A, CYP2C9, RBP2, COL1A1, NLRP3, NKIRAS2, POU5F1, HOXA1, PAX2, STAT5B, PTK2B, BIRC5, IGF2, MIR101-1, PAK4, PLA2R1, TBP, LPAR2, IL2RA, GAPDH, BCL2, MMP12, MIR27A,
UHRF1, GPR87, BTLA, KMT2B, CAVIN1, MAPK1, HLA-B, GRPR, HOXB13, TPP1, CCNJ, CAPN10, HDAC1, LCN2, USP7, VIPR1, GH1, HLX, USP21, IGF1, PIK3R3, NLRP4, ERLIN1, SLC7A5, MCTS1,
TP53BP1, MIR25, E2F2, UBC, PRPS2, ID4, ESPL1, FAS, CD93, MIR218-1, ADAM10, IL1B, FAAP24, PRKCZ, PRPF8, HIF3A, FSCN1, ETV1, MYCN, MIR28, SLC15A1, MIR19A, ICAM2, GZMB, LIF,
CTLA4, CLDN4, IL10, TNRC6C, DLG1, S100P, EPHB4, MKI67, TBX3, KIT, MIR1228, TNFRSF11B, BMX, CALM1, TNFSF11, CD28, DCLRE1A, MIR96, F3, A2M, RAC1, IL2, MIR7-3, EGF, WNT5A,
RAD52, EPO, IRF3, LHCGR, MIR93, KDM4B, MIR15A, ARF1, NR0B1, ETS1, STXBP4, JAK1, PITX2, POU2F1, GSTP1, PPP4C, MIR217, CYP7A1, AURKB, TFG, DRD2, SALL2, FBXW11, SPINT2, CFH,
DOCK8, NECTIN2, NKRF, DNMT3B, STK11, MIR122, CDKN2A, CFTR, IL23A, IL27, PRKG1, TBX21, ZEB1, MIR146A, HLA-G, MYC, SLC28A2, SMN1, BDNF, KEAP1, CCR7, EPHB6, ANKRA2, SOX2, PLIN1,
MMD, SIRT1, GSTT1, NOTCH3, IRF9, MIR375, LGALS3, MOV10, IL13RA2, MAVS, MIF, NHEJ1, SPN, NODAL, MIR19B1, DUX4L1, BORA, MIR301A, MIR185, HDAC2, ZBTB14, DYRK1A, RARB, PI4KA, SSBP1,
ACAN, RBMY1A1, MIR145, CTNND1, XBP1, TPCN1, SAMHD1, IL24, ZDHHC21, ATP6V0C, STAT5A, MYDGF, SELE, FKBP3
